stomach glandular region
Mus musculus, Alliance of Genome Resources curated wild-type expression

Identifier: EMAPA:17623
Parent terms: is a stomach region; part of stomach
Child terms with annotated genes: stomach glandular region mesenchyme (2); stomach glandular region epithelium (29); stomach glandular region lumen (1); stomach glandular region mucosa (45); stomach glandular region submucosa (1); stomach glandular region muscularis (1)
Aspect: anatomical structure

Genes expressed here (25):
- Asprv1 (aspartic peptidase, retroviral-like 1): (TS28, RT-PCR) PMID:16837463
- Bhlha15 (basic helix-loop-helix family, member a15): (TS28, immunohistochemistry) PMID:15003629
- Cblif (cobalamin binding intrinsic factor): (TS28, immunohistochemistry) PMID:15003629
- Cdh1 (cadherin 1): (TS28, immunohistochemistry) PMID:17666436
- Cdh4 (cadherin 4): (TS28, immunohistochemistry) PMID:7493641
- Ctnnb1 (catenin beta 1): (TS28, immunohistochemistry) PMID:17666436
- Dip2a (disco interacting protein 2 homolog A): (TS28, knock-in reporter) PMID:26605542
- F3 (coagulation factor III, tissue factor): (TS28, immunohistochemistry) PMID:16409465
- Gja1 (gap junction protein, alpha 1): (TS28, immunohistochemistry) PMID:26989172
- Gsdma (gasdermin A): (TS28, RNA in situ) PMID:17350798
- Gsdma2 (gasdermin A2): (TS28, RNA in situ) PMID:17350798
- Gsdma3 (gasdermin A3): (TS28, RNA in situ) PMID:17350798
- Id1 (inhibitor of DNA binding 1, HLH protein): (TS22, RNA in situ) PMID:8922523
- Id2 (inhibitor of DNA binding 2): (TS22, RNA in situ) PMID:8922523
- Id3 (inhibitor of DNA binding 3): (TS22, RNA in situ) PMID:8922523
- Id4 (inhibitor of DNA binding 4): (TS22, RNA in situ) PMID:8922523
- Ifitm7 (interferon induced transmembrane protein 7): (TS23, RNA in situ) PMID:21267068
- Lrig1 (leucine-rich repeats and immunoglobulin-like domains 1): (TS28, knock-in reporter) PMID:30323305
- Mki67 (antigen identified by monoclonal antibody Ki 67): (TS21, immunohistochemistry) PMID:16287482
- Msi1 (musashi RNA-binding protein 1): (TS21, immunohistochemistry) PMID:16287482
- Nkx6-2 (NK6 homeobox 2): (TS24, RNA in situ) PMID:16326147
- Pde11a (phosphodiesterase 11A): (TS28, immunohistochemistry) PMID:33127481
- Runx1 (runt related transcription factor 1): (TS24, RNA in situ) PMID:15514019
- Sod1 (superoxide dismutase 1, soluble): (TS23, RNA in situ) PMID:17786570
- Stk11 (serine/threonine kinase 11): (TS28, northern) PMID:12060709; (TS28, RT-PCR) PMID:12060709

Further genes annotated to more specific terms (35):
- Acta2 (actin alpha 2, smooth muscle, aorta)
- Akr1c6 (aldo-keto reductase family 1, member C6)
- Arf4 (ARF GTPase 4)
- Cd44 (CD44 antigen)
- Cldn18 (claudin 18)
- Dsc2 (desmocollin 2)
- Dsg2 (desmoglein 2)
- Edn1 (endothelin 1)
- Epcam (epithelial cell adhesion molecule)
- Gata4 (GATA binding protein 4)
- Gper1 (G protein-coupled estrogen receptor 1)
- Gpx1 (glutathione peroxidase 1)
- Gsdmc (gasdermin C)
- Gsdmc2 (gasdermin C2)
- Gsdmc3 (gasdermin C3)
- Gsdmc4 (gasdermin C4)
- Inhbb (inhibin beta-B)
- Iqgap3 (IQ motif containing GTPase activating protein 3)
- Isl1 (ISL1 transcription factor, LIM/homeodomain)
- Lgr5 (leucine rich repeat containing G protein coupled receptor 5)
- Muc6 (mucin 6, gastric)
- Nkx6-3 (NK6 homeobox 3)
- Pcdh19 (protocadherin 19)
- Pdx1 (pancreatic and duodenal homeobox 1)
- Pepf (pepsinogen F)
- Pgc (progastricsin (pepsinogen C))
- Runx3 (runt related transcription factor 3)
- Serpinh1 (serine (or cysteine) peptidase inhibitor, clade H, member 1)
- Stx19 (syntaxin 19)
- Tacstd2 (tumor-associated calcium signal transducer 2)
- Tff3 (trefoil factor 3, intestinal)
- Tjp1 (tight junction protein 1)
- Tnfrsf19 (tumor necrosis factor receptor superfamily, member 19)
- Trim24 (tripartite motif-containing 24)
- Vsig1 (V-set and immunoglobulin domain containing 1)
